Organism: Caenorhabditis elegans
Source: Alliance of Genome Resources disease annotations
Evidence codes: IEA electronic annotation

Associated genes (1):
- vab-15 (Homeobox protein vab-15): implicated via orthology, IEA based on MSX1 (Hsa)

Disease: orofacial cleft 5
An orofacial cleft that has material basis in mutation in the MSX1 gene on chromosome 4p16.
Identifier: DOID:0080399
Synonyms: nonsyndromic cleft lip with or without cleft palate 5; OFC5
Parent terms: is a orofacial cleft
